Organism: Homo sapiens
Source: KEA3, GTEx.coexp library
Content: genes co-expressed with the kinase across GTEx samples

Co-expressed genes (300):
SCML4, XCL2, KLHL6, TLE3, CASP8, PTPN22, SLAMF6, SP140L, TAGAP, AKNA, GZMA, LINC00861, CTSS, GZMM, SP110, SLA2, ITGB2, GPR171, EOMES, GPR65, GIMAP2, SLA, CD300E, PILRA, RINL,
ZDHHC18, ISG20, LCP2, CASP1, VNN3P, SYTL3, HLA-B, TMEM71, TREM1, SIGLEC7, LAX1, NCR3, PRAM1, STK10, APOBEC3D, RASGRP2, CD160, TRAT1, CD3D, PRF1, HSH2D, CORO7, PIK3CG, APBB1IP, CYTIP,
DENND1C, RAB44, MAP4K2, TBC1D10C, GPSM3, COTL1, LSP1, UBASH3A, ZNF831, ZNF394, LCK, ICOS, CRTC2, FGD3, NFKBID, CD300A, DOK2, PSMB8-AS1, ZNF101, TYK2, PARVG, SHISAL2A, GMIP, FCRL6, BIN2,
ITGAM, SIRPB1, MYO1G, RUNX3, CD6, TMIGD2, SEPTIN1, WIPF1, ITK, ANKRD44, CD96, KIR3DL2, RNASEK, KLRB1, IL24, UNC13D, ITGB2-AS1, CERKL, SH2D1A, NLRC5, CTSW, TGFB1, IKZF1, LAPTM5, TBX21,
KLRG1, PYHIN1, ARHGAP30, HBD, THEMIS2, APOBR, LINC00402, KIR2DL3, HCST, HCAR3, CD37, CARD19, ACAP1, CYBB, ATG16L2, HBA2, PSTPIP2, LILRB2, IL2RB, MICB, CORO1A, SIRPG, PADI4, THEMIS, CDC42SE1,
SIPA1, MFNG, DOCK8, CD2, ITGAL, IL10RA, CACNA1C-AS2, LIM2, SH2D1B, SIGLEC17P, NKG7, IL12RB1, ARAP1, LIMD2, FCMR, PIK3CD, RASAL3, ARAP1-AS2, NINJ1, STK17A, KIR3DL1, CD3G, KLRF1, FASLG, LYN,
GFI1, TCIRG1, TCF7, RHOH, ELF4, R3HDM4, KIR2DL4, JAK3, ZBP1, TNFSF8, LINC02325, RNF149, GRK2, C5AR1, KLRK1, KLRD1, LST1, CTLA4, CXCR4, GNGT2, INPP5D, CD5, ARHGEF1, HCAR2, MEFV,
PLCB2, TSPAN32, TNFRSF1B, ADAM8, FCN1, CD28, GPR132, CD300C, USF1, CD300LB, TIGIT, LRRC25, DEF6, ADGRG5, HLA-C, SP140, FCAR, KCNA3, PLAUR, PTPN6, SKAP1, ARHGAP4, KIR3DX1, DOCK2, FMNL1,
AOAH, CARD11, PTPRC, ITGB7, CXorf38, CD101, NLRC3, HLA-F, CD8A, GZMH, CD300LF, CD7, GTPBP1, CD53, SAMD3, FCGR3A, RIPOR2, CLEC7A, IFNAR2, C11orf21, CD8B, GRK6, GZMB, SH2D2A, DENND2D,
PATL2, CEACAM3, ARRB2, GZMK, RNF166, GVINP1, LINC00528, RIN3, PTPRCAP, RHBDF2, HAVCR2, PARP8, WAS, HLA-A, RELT, PLEK, SNX20, PTPN7, LINC02481, ARHGAP25, PCED1B-AS1, OSM, ARHGAP45, MXD1, UCP2,
CD244, CYBA, IL27RA, ZNF80, ADGRG3, SYK, RAC2, VAV1, ANXA2R, LINC02273, RUBCNL, MCTP2, CD247, ABI3, NMUR1, SASH3, PDE6G, DHX34, ADGRE5, PTPRJ, CCR5, NCR1, GRAP2, PSTPIP1, TRAF3IP3,
FYB1, ARHGAP9, IL2RG, ST8SIA4, RHOF, SLFN12L, ZAP70, ITGAX, BCORP1, HBB, KLRC4, FERMT3, LY9, CD40LG, RHOG, CCR4, STK17B, STK4, PIK3R5, MYO1F, CRLF3, KLRC1, CD3E, TMC8, CYTH4

Kinase: TXK (TXK tyrosine kinase)
